# MBD3 (methyl-CpG binding domain protein 3) (part 1 of 2)

Organism: Homo sapiens
Source: TFLink, small- and large-scale evidence

Targets (6835):
AAAS, AACS, AADAT, AAGAB, AAK1, AAMDC, AAMP, AANAT, AAR2, AARS2, AASDH, AASDHPPT, AASS, ABCA10, ABCA2, ABCA3, ABCA4, ABCA5, ABCA7, ABCB10, ABCB8, ABCB9, ABCC3, ABCC4, ABCC5,
ABCD4, ABCE1, ABCF1, ABCG2, ABHD11, ABHD12, ABHD13, ABHD14A, ABHD14A-ACY1, ABHD14B, ABHD15, ABHD16B, ABHD18, ABHD2, ABHD3, ABHD8, ABL1, ABL2, ABR, ABT1, ABTB1, ABTB2, ABTB3, ACAA1, ACACA,
ACAD10, ACAD11, ACAD8, ACADL, ACADVL, ACAT2, ACBD3, ACBD4, ACBD6, ACE, ACER3, ACHE, ACIN1, ACKR2, ACOT1, ACOT2, ACOT4, ACOT8, ACOX1, ACP1, ACP2, ACP6, ACSF3, ACSL3, ACSS3,
ACTB, ACTG1, ACTL6A, ACTMAP, ACTN1, ACTN3, ACTR10, ACTR1A, ACTR1B, ACTR2, ACTR3, ACTR6, ACVR1, ACVR2A, ACY1, ACYP1, ACYP2, ADAM15, ADAM17, ADAM22, ADAM8, ADAMTS1, ADAMTS14, ADAMTS15, ADAMTS17,
ADAMTS19, ADAMTS3, ADAMTS6, ADAMTS7, ADAMTS9, ADAMTSL3, ADAMTSL4, ADAMTSL5, ADAP1, ADAP2, ADARB1, ADAT2, ADAT3, ADCK1, ADCK5, ADCY1, ADCY5, ADCY9, ADD1, ADGRA3, ADGRB1, ADGRB2, ADGRD1, ADGRE3, ADGRF3,
ADGRG1, ADGRG6, ADGRL1, ADGRL2, ADGRV1, ADHFE1, ADIPOQ, ADIPOR2, ADIRF, ADISSP, ADK, ADM, ADNP, ADORA2B, ADPGK, ADPRHL1, ADPRM, ADPRS, ADRA2B, ADRB1, ADRM1, ADSS1, ADTRP, AEN, AFAP1,
AFDN, AFF1, AFG2A, AFTPH, AGAP3, AGBL3, AGBL5, AGFG1, AGGF1, AGK, AGL, AGO2, AGO3, AGPAT1, AGPAT3, AGPAT4, AGTPBP1, AHCTF1, AHCY, AHCYL1, AHCYL2, AHI1, AHNAK, AHNAK2, AHSA2P,
AIF1L, AIFM1, AIFM2, AIG1, AIMP1, AIP, AIRIM, AJAP1, AJUBA, AK2, AK4, AK5, AK9, AKAP11, AKAP8, AKAP8L, AKAP9, AKIRIN1, AKNAD1, AKR1B1, AKT1, AKT1S1, AKT3, ALAD, ALAS1,
ALCAM, ALDH1A1, ALDH1A2, ALDH3B1, ALDH4A1, ALDH5A1, ALDH7A1, ALDH9A1, ALDOA, ALG10B, ALG11, ALG13, ALG2, ALG3, ALG6, ALG9, ALKBH2, ALKBH3, ALKBH6, ALKBH7, ALMS1, ALOX12, ALOXE3, ALPK2, ALS2,
AMD1, AMDHD1, AMIGO2, AMN1, AMOTL1, AMOTL2, AMPD3, AMPH, AMZ1, ANAPC10, ANAPC13, ANAPC5, ANAPC7, ANG, ANGPTL4, ANK2, ANKHD1, ANKHD1-EIF4EBP3, ANKMY1, ANKMY2, ANKRD1, ANKRD11, ANKRD12, ANKRD13C-DT, ANKRD13D,
ANKRD16, ANKRD17, ANKRD18A, ANKRD2, ANKRD23, ANKRD24, ANKRD27, ANKRD28, ANKRD29, ANKRD31, ANKRD34A, ANKRD34B, ANKRD36, ANKRD36B, ANKRD39, ANKRD40, ANKRD42, ANKRD44, ANKRD46, ANKRD49, ANKRD52, ANKRD53, ANKRD62, ANKRD9, ANKS1B,
ANKS6, ANO10, ANO2, ANO6, ANO8, ANP32A, ANP32B, ANP32E, ANTKMT, ANTXR1, ANXA11, ANXA2, ANXA3, ANXA4, ANXA5, ANXA6, ANXA7, ANXA9, AOPEP, AOX1, AP1AR, AP1B1, AP1G2, AP1M1, AP1M2,
AP2B1, AP2S1, AP3B1, AP3D1, AP3M2, AP3S2, AP4B1, AP4E1, AP4M1, AP5B1, AP5S1, APAF1, APBA1, APBA2, APBB2, APBB3, APC2, APCDD1, APCDD1L, APEH, APEX1, APLF, APLP2, APOA5, APOBEC3B,
APOLD1, APOM, APOO, APP, APPBP2, APRT, APTX, AQP1, AQP11, AQP3, AQP6, AQP7, AQR, ARAP1, ARAP2, ARAP3, ARB2A, ARC, AREG, AREL1, ARF1, ARF3, ARF6, ARFGAP2, ARFGEF2,
ARFIP1, ARFRP1, ARG2, ARHGAP12, ARHGAP17, ARHGAP18, ARHGAP21, ARHGAP23, ARHGAP24, ARHGAP26, ARHGAP27, ARHGAP33, ARHGAP35, ARHGAP45, ARHGAP5, ARHGDIA, ARHGDIG, ARHGEF1, ARHGEF10, ARHGEF10L, ARHGEF16, ARHGEF19, ARHGEF2, ARHGEF6, ARID1A,
ARID1B, ARID2, ARID3A, ARID3C, ARID4A, ARID5A, ARID5B, ARIH1, ARIH2, ARL1, ARL14EP, ARL16, ARL2, ARL2-SNX15, ARL3, ARL4A, ARL6IP1, ARL6IP4, ARL6IP5, ARL6IP6, ARL8A, ARL8B, ARMC1, ARMC12, ARMC7,
ARMCX5, ARMH1, ARMH3, ARMH4, ARNT, ARNT2, ARPC1A, ARPC1B, ARPC2, ARPC4, ARPC4-TTLL3, ARPC5, ARRB1, ARRB2, ARRDC1, ARRDC2, ARRDC3, ARRDC4, ARSB, ARSK, ARV1, ARVCF, ASAH1, ASAH2B, ASAP1,
ASB1, ASB13, ASB3, ASB6, ASB7, ASCL1, ASDURF, ASF1A, ASF1B, ASGR1, ASIC1, ASIC3, ASMTL, ASNSD1, ASPH, ASPSCR1, ASXL1, ASXL2, ATAD2, ATAD2B, ATAD3A, ATAD5, ATF3, ATF4, ATF5,
ATF6, ATF6B, ATF7IP, ATG10, ATG101, ATG12, ATG16L2, ATG2A, ATG4B, ATG4C, ATG5, ATG7, ATL1, ATL2, ATL3, ATM, ATOH8, ATOSB, ATP10A, ATP11B, ATP13A1, ATP13A4, ATP1B1, ATP1B3, ATP2A2,
ATP2A3, ATP2B1, ATP2B3, ATP2B4, ATP2C1, ATP2C2, ATP5F1B, ATP5F1D, ATP5F1E, ATP5IF1, ATP5MC1, ATP5MC2, ATP5ME, ATP5MJ, ATP5MK, ATP5PB, ATP5PD, ATP5PF, ATP5PO, ATP6AP1, ATP6V0A1, ATP6V0E1, ATP6V0E2, ATP6V1C1, ATP6V1C2,
ATP6V1E1, ATP6V1E2, ATP6V1G2, ATP6V1G2-DDX39B, ATP8B3, ATP8B4, ATP9A, ATPAF1, ATPAF2, ATPSCKMT, ATRAID, ATRX, ATXN1, ATXN10, ATXN2, ATXN2L, ATXN7, ATXN7L3, AUNIP, AUP1, AURKA, AURKAIP1, AVPI1, AXDND1, AXIN1,
AXIN2, AXL, AZI2, AZIN1, B2M, B3GALNT1, B3GALNT2, B3GNT5, B4GALT4, B4GALT5, B4GALT6, B4GALT7, B4GAT1, BAALC, BABAM1, BABAM2, BACE1, BAD, BAG2, BAG6, BAHD1, BAIAP2L1, BAIAP3, BAK1, BAMBI,
BANF1, BANP, BAP18, BARD1, BARX1, BARX2, BATF, BATF2, BAZ1A, BAZ1B, BBC3, BBIP1, BBOF1, BBX, BCAM, BCAR1, BCAR3, BCAS1, BCAS3, BCAS4, BCAT2, BCKDK, BCL11A, BCL11B, BCL2L1,
BCL2L11, BCL2L12, BCL2L13, BCL3, BCL6B, BCL7A, BCL7C, BCL9, BCL9L, BCLAF1, BCORL1, BCR, BCS1L, BDH1, BDH2, BDKRB2, BDNF, BECN1, BEGAIN, BEND3, BEND6, BEND7, BET1, BET1L, BEX3,
BFSP1, BHLHA15, BHLHE23, BHLHE40, BHLHE41, BICD1, BICD2, BICRAL, BIN1, BIRC3, BIRC7, BIVM, BKGD, BLOC1S5, BLOC1S5-TXNDC5, BLTP2, BLTP3A, BLVRB, BLZF1, BMAL1, BMF, BMI1, BMP1, BMP2, BMP4,
BMP6, BMP7, BMPR2, BNC1, BNIP1, BNIP3L, BOD1L1, BOP1, BORA, BORCS8, BPGM, BPHL, BPTF, BRAP, BRCA1, BRD2, BRD3, BRD9, BRF1, BRF2, BRI3BP, BRICD5, BRIP1, BRIX1, BRK1,
BRMS1, BRMS1L, BRPF1, BRPF3, BRSK1, BRWD1, BRWD3, BSCL2, BSDC1, BSG, BST2, BTBD1, BTBD10, BTBD19, BTBD7, BTBD9, BTC, BTD, BTF3, BTF3L4, BTG1, BTG2, BTK, BTN2A1, BTN2A2,
BTN3A3, BUB1, BUB3, BUD31, BZW1, BZW2, C10orf90, C11orf65, C11orf71, C11orf98, C12orf76, C14orf132, C14orf93, C15orf61, C17orf75, C18orf32, C19orf12, C19orf33, C19orf38, C19orf44, C19orf47, C19orf48P, C19orf53, C19orf73, C1GALT1C1,
C1GALT1C1L, C1orf105, C1orf174, C1orf56, C1QBP, C1QL1, C1QTNF12, C1QTNF6, C1RL, C20orf141, C20orf204, C21orf58, C21orf91, C2CD2, C2CD2L, C2orf15, C2orf42, C2orf68, C2orf72, C2orf76, C2orf78, C2orf81, C2orf92, C3orf38, C3orf70,
C3orf80, C4orf33, C4orf36, C4orf46, C4orf51, C4orf54, C5AR1, C5orf15, C5orf24, C5orf34, C5orf47, C6orf120, C6orf132, C6orf141, C6orf47, C6orf62, C6orf89, C7orf25, C8orf58, C8orf82, C9, C9orf40, C9orf43, C9orf50, C9orf72,
CA12, CA14, CA2, CA4, CAAP1, CAB39L, CABLES1, CABLES2, CABP1, CACHD1, CACNA1A, CACNA1G, CACNA1H, CACNA1S, CACNB2, CACNG4, CACNG7, CACTIN, CACYBP, CADPS2, CAGE1, CALCR, CALD1, CALM1, CALM2,
CALM3, CALML5, CALR, CALR3, CALU, CAMK2B, CAMK2D, CAMK2G, CAMK2N1, CAMK2N2, CAMKK2, CAMKMT, CAMLG, CAMSAP1, CAMTA1, CAMTA2, CAND1, CANX, CAP1, CAP2, CAPG, CAPN1, CAPN2, CAPN8, CAPNS1,
CAPRIN1, CAPS2, CARD10, CARD19, CARD8, CARHSP1, CARINH, CARM1, CARMIL1, CARNS1, CARS1, CARS2, CASC3, CASKIN1, CASKIN2, CASP6, CASP7, CASP9, CAST, CASTOR3P, CAT, CATSPER1, CATSPERD, CATSPERG, CATSPERQ,
CATSPERZ, CAV2, CBARP, CBL, CBLC, CBLN3, CBR1, CBR3, CBR4, CBX3, CBX4, CBX5, CBX8, CC2D1A, CC2D2A, CC2D2B, CCAR1, CCDC106, CCDC107, CCDC12, CCDC120, CCDC121, CCDC122, CCDC126, CCDC137,
CCDC142, CCDC146, CCDC149, CCDC15, CCDC157, CCDC159, CCDC163, CCDC167, CCDC170, CCDC171, CCDC177, CCDC183, CCDC186, CCDC190, CCDC192, CCDC196, CCDC3, CCDC30, CCDC33, CCDC38, CCDC43, CCDC47, CCDC51, CCDC57, CCDC6,
CCDC62, CCDC66, CCDC69, CCDC78, CCDC8, CCDC83, CCDC85A, CCDC85B, CCDC85C, CCDC87, CCDC88A, CCDC88B, CCDC88C, CCDC90B, CCDC91, CCDC97, CCDC9B, CCHCR1, CCL28, CCN2, CCN3, CCN5, CCNC, CCND1, CCND3,
CCNE2, CCNF, CCNG2, CCNH, CCNJ, CCNK, CCNL1, CCNO, CCNT1, CCNYL1, CCPG1, CCRL2, CCSAP, CCSER2, CCT2, CCT3, CCT5, CCT6A, CCT7, CD109, CD151, CD163L1, CD22, CD276, CD2BP2,
CD302, CD34, CD40, CD44, CD46, CD55, CD59, CD63, CD68, CD83, CDC14A, CDC14B, CDC20, CDC25A, CDC25B, CDC26, CDC27, CDC37, CDC40, CDC42BPA, CDC42EP1, CDC42EP2, CDC42EP3, CDC42SE1, CDC50A,
CDC5L, CDC6, CDC7, CDC73, CDCA7, CDCA7L, CDCA8, CDH15, CDH24, CDHR2, CDIP1, CDK1, CDK10, CDK11A, CDK12, CDK15, CDK17, CDK18, CDK19, CDK2AP1, CDK2AP2, CDK4, CDK5, CDK5RAP1, CDK5RAP2,
CDK6, CDK7, CDK9, CDKAL1, CDKL1, CDKL3, CDKN2A, CDKN2C, CDKN2D, CDKN3, CDON, CDPF1, CDS2, CDT1, CDYL2, CEACAM16, CEBPA, CEBPB, CEBPD, CEBPE, CEBPG, CEBPZ, CELF1, CELF6, CELSR2,
CEMP1, CENATAC, CENPA, CENPE, CENPF, CENPH, CENPI, CENPQ, CENPU, CENPX, CEP112, CEP131, CEP135, CEP15, CEP152, CEP164, CEP170B, CEP19, CEP290, CEP295, CEP350, CEP57, CEP57L1, CEP63, CEP68,
CEP78, CEP83, CEP85L, CEP89, CEP95, CEP97, CERCAM, CERS1, CERS2, CFAP119, CFAP20, CFAP210, CFAP251, CFAP276, CFAP418, CFAP52, CFAP54, CFAP68, CFAP90, CFAP92, CFAP99, CFB, CFDP1, CFLAR, CGAS,
CGGBP1, CGREF1, CHAC1, CHAF1A, CHCHD2, CHCHD3, CHCT1, CHD1L, CHD3, CHD4, CHD6, CHD8, CHD9, CHEK1, CHERP, CHFR, CHKA, CHLSN, CHMP1A, CHMP2A, CHMP3, CHMP4A, CHMP6, CHN2, CHP1,
CHPF, CHPT1, CHRM1, CHRM4, CHRND, CHRNE, CHST11, CHST8, CHSY1, CHTF18, CHTOP, CHURC1, CHURC1-FNTB, CIAO1, CIART, CIB1, CIB2, CIB3, CIBAR1, CIBAR2, CIC, CIITA, CILK1, CIMAP1D, CIMIP5,
CIPC, CIRBP, CISH, CIT, CITED1, CITED2, CITED4, CIZ1, CKAP2L, CKAP4, CKAP5, CKB, CKS1B, CKS2, CLASP1, CLASP2, CLBA1, CLCC1, CLCF1, CLCN2, CLCN3, CLCN6, CLCN7, CLDN2, CLDN6,
CLDN9, CLDND1, CLEC11A, CLEC16A, CLEC2D, CLIC1, CLIC3, CLIC4, CLIC6, CLIP1, CLIP4, CLK1, CLK3, CLMB, CLMN, CLMP, CLN3, CLN8, CLNS1A, CLSPN, CLSTN1, CLTA, CLTC, CLTCL1, CLU,
CMBL, CMC4, CMIP, CMSS1, CMTM3, CMTM7, CMTM8, CNBD2, CNEP1R1, CNIH1, CNIH2, CNIH3, CNKSR3, CNN3, CNNM2, CNNM3, CNOT12, CNOT3, CNOT4, CNOT6, CNOT8, CNOT9, CNP, CNPY4, CNST,
CNTFR, COA1, COA6, COASY, COBL, COBLL1, COG1, COG2, COIL, COL12A1, COL16A1, COL18A1, COL1A1, COL26A1, COL27A1, COL5A1, COL5A3, COL6A1, COL6A2, COL7A1, COL9A2, COL9A3, COLEC12, COLGALT1, COMMD10,
COMMD2, COMMD5, COMMD7, COMP, COMT, COMTD1, COPA, COPB1, COPE, COPS3, COPS4, COPS5, COPS6, COPZ1, COPZ2, COQ10A, COQ2, COQ4, COQ5, COQ6, COQ8B, CORO1A, CORO1C, CORO2A, CORO2B,
CORO7, CORO7-PAM16, COTL1, COX10, COX14, COX15, COX16, COX20, COX6A1, COX6C, COX7A2, COX7C, COX8A, COXFA4, COXFA4L2, COXFA4L3, CP, CPA4, CPAP, CPD, CPEB2, CPEB3, CPEB4, CPLX1, CPNE1,
CPNE2, CPNE7, CPOX, CPSF1, CPSF3, CPT1A, CPVL, CRABP1, CRABP2, CRACD, CRACR2B, CRADD, CRAMP1, CREB1, CREB3, CREB3L1, CREB3L4, CREBBP, CREBL2, CREBRF, CREBZF, CREG1, CREG2, CRELD1, CRIP1,
CRIP2, CRIPAK, CRIPT, CRISPLD2, CRK, CRKL, CRLF1, CRLS1, CRPPA, CRTAP, CRTC2, CRTC3, CRY2, CRYL1, CRYZL1, CSAD, CSDE1, CSE1L, CSF1, CSF1R, CSF2, CSF2RA, CSGALNACT1, CSGALNACT2, CSK,
CSKMT, CSMD3, CSNK1D, CSNK1E, CSNK1G1, CSNK2B, CSPP1, CST6, CSTF1, CSTF2T, CSTPP1, CT62, CTBP1, CTBP2, CTC1, CTCF, CTDNEP1, CTDSP1, CTDSPL, CTF1, CTH, CTNNA1, CTNNB1, CTNNBL1, CTNND1,
CTNS, CTSB, CTSC, CTSE, CTSF, CTSV, CTSZ, CTTN, CTTNBP2NL, CTU1, CTU2, CUEDC1, CUEDC2, CUL4A, CUL5, CUL7, CUL9, CUTA, CUTC, CUX1, CUX2, CWC15, CWF19L1, CWF19L2, CXCL14,
CXCL8, CXCR4, CXXC1, CXXC5, CYB561, CYB561A3, CYB561D2, CYB5A, CYB5D1, CYB5D2, CYB5R1, CYB5R2, CYBA, CYBRD1, CYCS, CYGB, CYP1A1, CYP1B1, CYP24A1, CYP26A1, CYP26B1, CYP27B1, CYP2R1, CYP2U1, CYP39A1,
CYP3A43, CYP46A1, CYP51A1, CYREN, CYRIB, CYSRT1, CYSTM1, CYTH1, CYTH4, DAAM1, DAB1, DAB2, DAB2IP, DACT3, DAGLA, DAGLB, DALRD3, DAO, DAW1, DAXX, DAZAP1, DBF4, DBF4B, DBI, DBN1,
DBNDD1, DBNDD2, DBP, DBT, DCAF11, DCAF13, DCAF15, DCAF16, DCAF4, DCAF5, DCAKD, DCBLD2, DCDC2, DCLRE1A, DCLRE1B, DCLRE1C, DCP1A, DCST2, DCTD, DCTN1, DCTN3, DCTPP1, DCUN1D2, DCUN1D3, DCUN1D4,
DCUN1D5, DDA1, DDAH2, DDB1, DDB2, DDHD1, DDIAS, DDIT3, DDIT4, DDR1, DDX1, DDX10, DDX17, DDX19A, DDX19B, DDX24, DDX25, DDX27, DDX28, DDX31, DDX39A, DDX39B, DDX41, DDX42, DDX47,
DDX49, DDX5, DDX50, DDX51, DDX54, DDX55, DDX59, DDX6, DDX60, DEAF1, DEDD, DEDD2, DEF6, DEF8, DEGS2, DEK, DELE1, DENND1A, DENND1B, DENND2A, DENND2B, DENND2C, DENND3, DENND4A, DENND4C,
DENND5B, DENND6A, DENND6B, DENR, DEPDC1B, DEPDC5, DEPTOR, DEXI, DFFA, DGAT1, DGKA, DGKD, DGKE, DGKQ, DGLUCY, DGUOK, DHCR24, DHDDS, DHFR, DHODH, DHPS, DHRS1, DHRS12, DHRS13, DHRS3,
DHRS7, DHTKD1, DHX16, DHX33, DHX34, DHX35, DHX36, DHX40, DHX8, DIABLO, DIAPH1, DICER1, DIDO1, DIO3, DIP2A, DIP2B, DIPK1B, DIS3L, DIS3L2, DISC1, DIXDC1, DKK1, DKK3, DKKL1, DLAT,
DLC1, DLD, DLEU1, DLG1, DLG2, DLG4, DLGAP4, DLGAP5, DLK2, DLL3, DLL4, DLST, DLX1, DLX2, DLX3, DLX4, DLX5, DMAC2, DMAC2L, DMAP1, DMGDH, DMKN, DMPK, DMTF1, DMXL1,
DMXL2, DNAAF1, DNAAF10, DNAAF19, DNAAF2, DNAAF5, DNAH11, DNAH14, DNAH2, DNAI1, DNAI3, DNAI4, DNAJA4, DNAJB1, DNAJB11, DNAJB12, DNAJB5, DNAJC1, DNAJC16, DNAJC2, DNAJC22, DNAJC24, DNAJC25, DNAJC25-GNG10, DNAJC3,
DNAJC5, DNAL1, DNASE2, DNLZ, DNM2, DNMBP, DNMT1, DNPEP, DNTTIP2, DOC2A, DOCK10, DOCK5, DOCK6, DOHH, DOK1, DOK7, DOLK, DOLPP1, DONSON, DOP1B, DPAGT1, DPF1, DPF3, DPH3, DPH7,
DPM1, DPM2, DPP3, DPP4, DPP8, DPP9, DPY19L1, DPY19L3, DPY19L4, DPYSL2, DPYSL5, DRAM1, DRAP1, DRAXIN, DRC10, DRC12, DRC3, DRC4, DRC9, DRD1, DRG2, DSCAML1, DSCC1, DSN1, DSP,
DST, DSTN, DSTYK, DTD1, DTL, DTNA, DTNB, DTWD1, DTWD2, DUS1L, DUS3L, DUSP1, DUSP10, DUSP12, DUSP13B, DUSP14, DUSP16, DUSP2, DUSP22, DUSP23, DUSP28, DUSP3, DUSP4, DUSP5, DUSP6,
DUSP7, DUSP8, DVL2, DVL3, DXO, DYNC1H1, DYNC2I2, DYNLL1, DYNLL2, DYNLRB1, DYNLT2, DYNLT4, DYRK2, DYRK3, DYSF, E2F3, E2F6, E2F7, EAF1, EAF2, EARS2, EBAG9, EBP, ECE2, ECH1,
ECHDC2, ECI1, ECI2, ECM1, ECPAS, ECSIT, EDEM2, EDEM3, EDF1, EDN1, EDRF1, EEA1, EEF1A1, EEF1A2, EEF1AKMT4, EEF1AKMT4-ECE2, EEF1G, EEF2, EEF2K, EEIG1, EEIG2, EEPD1, EFCAB11, EFCAB13, EFCC1,
EFHC1, EFNA1, EFNA3, EFNA4, EFNA5, EFNB1, EFNB3, EFR3A, EFTUD2, EGFL7, EGLN3, EGR1, EGR2, EGR3, EGR4, EHBP1, EHBP1L1, EHD1, EHD2, EHD4, EHF, EHHADH, EHMT1, EHMT2, EI24,
EID2B, EIF1, EIF1AD, EIF1B, EIF2AK2, EIF2AK3, EIF2AK4, EIF2B1, EIF2B2, EIF2B4, EIF2B5, EIF2D, EIF2S2, EIF2S3, EIF3A, EIF3E, EIF3F, EIF3G, EIF3H, EIF3I, EIF3J, EIF3K, EIF4A1, EIF4A2, EIF4E,
EIF4E1B, EIF4E3, EIF4ENIF1, EIF4G1, EIF4G2, EIF4G3, EIF4H, EIF5, EIF5A, EIF5B, EIPR1, ELAC2, ELANE, ELAPOR1, ELAPOR2, ELAVL1, ELAVL3, ELF2, ELF3, ELK3, ELK4, ELL, ELL2, ELMO2, ELMOD3,
ELOA, ELOB, ELOF1, ELOVL2, ELOVL5, ELOVL6, ELP2, ELP4, ELP5, EMC6, EMC9, EMD, EME1, EME2, EMG1, EMID1, EMILIN3, EML2, EML3, EMP1, EMP2, EMP3, EMSY, ENC1, ENDOG,
ENDOV, ENKUR, ENO1, ENO3, ENOPH1, ENOSF1, ENOX1, ENOX2, ENPP3, ENPP4, ENSA, ENTPD2, ENTPD5, ENTPD6, ENTPD8, ENY2, EOGT, EOLA1, EOMES, EP400P1, EPB41L1, EPB41L5, EPC2, EPHA2, EPHA5,
EPHA6, EPHA8, EPHB3, EPHB4, EPHX1, EPN3, EPO, EPPK1, EPS15L1, EPS8, EPS8L1, EPS8L2, ERAP1, ERAP2, ERBB2, ERCC1, ERCC2, ERCC6L2, ERCC8, ERF, ERFL, ERG28, ERGIC1, ERH, ERI1,
ERI2, ERICH5, ERICH6, ERLEC1, ERLIN1, ERLN, ERMARD, ERN1, ERRFI1, ERVK3-1, ESCO1, ESF1, ESRP1, ESRP2, ESRRA, ESS2, ESYT1, ESYT2, ETAA1, ETF1, ETFA, ETFB, ETFDH, ETHE1, ETS1,
ETS2, ETV1, ETV3, ETV4, ETV5, ETV6, ETV7, EVA1C, EVI2A, EVI2B, EVI5L, EVL, EVPL, EWSR1, EXD1, EXD3, EXO1, EXO5, EXOC2, EXOC3L1, EXOC3L4, EXOC6B, EXOC7, EXOSC1, EXOSC10,
EXOSC3, EXOSC6, EXPH5, EXTL2, EYA2, EYS, EZH2, F12, F13A1, F2R, F2RL1, F2RL2, F2RL3, F3, FA2H, FAABTP, FAAP100, FAAP20, FAAP24, FADD, FADS1, FADS2, FAF2, FAH, FAHD1,
FAHD2A, FAM107B, FAM110C, FAM111A, FAM111B, FAM114A1, FAM114A2, FAM117A, FAM117B, FAM120A, FAM120AOS, FAM124A, FAM131A, FAM133B, FAM135A, FAM13A, FAM151B, FAM156A, FAM161A, FAM161B, FAM162A, FAM174A, FAM174B, FAM174C, FAM186A,
FAM187A, FAM193A, FAM204A, FAM20B, FAM217B, FAM218A, FAM219A, FAM219B, FAM222A, FAM222B, FAM227B, FAM228B, FAM32A, FAM3C, FAM43A, FAM50B, FAM76A, FAM76B, FAM78A, FAM81A, FAM89B, FAM91A1, FANCA, FANCC, FANCE,
FANCG, FANCI, FANCM, FAS, FASN, FASTK, FASTKD3, FASTKD4, FAT4, FAU, FAXDC2, FBF1, FBLN1, FBLN5, FBLN7, FBN1, FBP1, FBRS, FBRSL1, FBXL12, FBXL13, FBXL14, FBXL16, FBXL18, FBXL5,
FBXL6, FBXL8, FBXO11, FBXO22, FBXO24, FBXO25, FBXO31, FBXO32, FBXO33, FBXO34, FBXO36, FBXO38, FBXO4, FBXO42, FBXO43, FBXO45, FBXO46, FBXO48, FBXO8, FBXW2, FBXW5, FBXW7, FBXW8, FBXW9, FCF1,
FCHO1, FCHO2, FCHSD2, FCRLB, FCSK, FDFT1, FDPS, FDX1, FDX2, FEN1, FER, FERMT2, FEZ2, FGD6, FGF1, FGF11, FGF14, FGF18, FGF3, FGF4, FGF5, FGF9, FGFBP3, FGFR3, FGFR4,
FGGY, FH, FHAD1, FHDC1, FHIP2A, FHIT, FHL2, FHL3, FHOD1, FHOD3, FIBCD1, FIBP, FICD, FIG4, FIMP1, FIRRM, FITM2, FIZ1, FJX1, FKBP10, FKBP14, FKBP1A, FKBP2, FKBP3, FKBP5,
FKBP7, FKBP8, FKBP9, FLAD1, FLCN, FLII, FLNA, FLNB, FLNC, FLOT1, FLT3LG, FLT4, FLVCR1, FLVCR2, FMN1, FMNL1, FMO5, FN3K, FNBP1, FNBP4, FNDC10, FNDC11, FNDC3B, FNIP1, FOS,
FOSB, FOSL1, FOSL2, FOXA1, FOXA3, FOXC1, FOXD1, FOXD3, FOXF1, FOXH1, FOXJ2, FOXJ3, FOXK2, FOXL2NB, FOXL3, FOXN2, FOXO1, FOXO3, FOXO6, FOXP1, FOXP2, FOXP4, FOXQ1, FOXR1, FPGS,
FPR1, FPR2, FRA10AC1, FREM2, FRG1, FRMD3, FRMD4B, FRMD5, FRMD6, FRMD8, FRS3, FRYL, FSCN1, FST, FSTL3, FTCD, FTCDNL1, FTH1, FTL, FTSJ1, FUBP3, FURIN, FUT7, FUT8, FUZ,
FXN, FXYD3, FXYD5, FXYD6, FXYD7, FYN, FYTTD1, FZD2, FZD3, FZD5, FZD6, FZD7, FZD8, FZD9, FZR1, G0S2, G6PC3, GAA, GAB2, GABARAP, GABARAPL1, GABARAPL2, GABBR1, GABPA, GABPB1,
GABPB2, GADD45B, GADD45G, GADD45GIP1, GAL3ST3, GAL3ST4, GALE, GALM, GALNT10, GALNT11, GALNT12, GALNT16, GALNT6, GAN, GANAB, GAPDH, GAPVD1, GAR1, GAREM2, GARIN1B, GARNL3, GARS1, GART, GAS1, GAS2L1,
GAS2L3, GATA2, GATA3, GATA5, GATA6, GATAD2A, GATAD2B, GATC, GBA1, GBE1, GBP1, GCAT, GCC2, GCDH, GCGR, GCKR, GCLC, GCLM, GCN1, GCNT1, GCNT2, GCSH, GDF1, GDF15, GDF5,
GDF9, GDNF, GDPD1, GDPD3, GEMIN4, GEMIN6, GEMIN7, GEMIN8, GET3, GFAP, GFER, GFOD1, GFPT1, GFPT2, GFRA3, GFUS, GGA1, GGCT, GGH, GGN, GHITM, GID4, GID8, GIN1, GINS1,
GIPC1, GIPR, GIT1, GIT2, GJA3, GJB2, GJC1, GJD3, GLA, GLB1, GLDN, GLG1, GLI1, GLI3, GLI4, GLIPR1, GLIS1, GLRX, GLRX2, GLRX5, GLT8D2, GLTPD2, GLUD1, GLUL, GM2A,
GMDS, GMEB2, GMIP, GMNC, GMNN, GMPPA, GNA11, GNA12, GNA13, GNA14, GNAI2, GNAI3, GNAL, GNAS, GNAT2, GNB1, GNB1L, GNB2, GNB4, GNE, GNG10, GNG12, GNG13, GNG3, GNG4,
GNG5, GNG8, GNL1, GNL2, GNL3, GNPDA2, GNPNAT1, GNS, GOLGA3, GOLGA4, GOLGA7, GOLGB1, GOLIM4, GOLM1, GOLM2, GOLPH3, GOLPH3L, GOLT1B, GON4L, GON7, GORAB, GORASP1, GOSR1, GOT1, GOT2,
GPAA1, GPAT3, GPATCH4, GPBP1, GPC6, GPCPD1, GPER1, GPHN, GPIHBP1, GPLD1, GPN1, GPN3, GPNMB, GPR108, GPR137, GPR137B, GPR146, GPR153, GPR158, GPR160, GPR176, GPR180, GPR27, GPR3, GPR68,
GPRC5A, GPRC5B, GPRC5C, GPS2, GPSM1, GPSM3, GPT, GPT2, GPX1, GPX3, GPX4, GRAMD1A, GRAMD2B, GRB10, GRB14, GRB2, GRHL1, GRHL2, GRHL3, GRIK3, GRIK4, GRIN2D, GRIP1, GRK1, GRK2,
GRK4, GRK5, GRK6, GRN, GRPEL1, GRPEL2, GRWD1, GRXCR2, GSAP, GSC, GSDMC, GSDMD, GSDME, GSE1, GSG1L, GSK3A, GSPT1, GSS, GSTA4, GSTCD, GSTO1, GSTO2, GSTP1, GSX2, GTF2E1,
GTF2F1, GTF2H3, GTF2H4, GTF2I, GTF2IRD1, GTF3C1, GTF3C3, GTF3C4, GTF3C5, GTPBP2, GTPBP3, GTPBP4, GTSE1, GTSF1L, GUCA2A, GUCD1, GUCY1B1, GUF1, GUK1, GULP1, GXYLT2, GYS1, GZF1, H1-0, H1-10,
H1-2, H1-4, H2AC11, H2AC12, H2AC18, H2AC21, H2AC25, H2AC4, H2AC6, H2AX, H2AZ1, H2BC11, H2BC12, H2BC15, H2BC17, H2BC3, H2BC4, H2BC5, H3-3A, H3C1, H4C1, H4C7, H6PD, HAAO, HACD1,
HACD2, HACE1, HACL1, HACL2, HAGH, HAGHL, HAP1, HAPSTR1, HARS1, HARS2, HAS3, HAT1, HAUS8, HAVCR2, HAX1, HBA1, HBM, HBQ1, HCFC1R1, HCFC2, HCN4, HCST, HDAC1, HDAC11, HDAC5,
HDAC7, HDAC9, HDGF, HDGFL3, HDHD5, HDIP1, HDLBP, HEATR6, HECTD1, HECTD2, HECTD3, HECTD4, HEG1, HELQ, HELT, HELZ, HELZ2, HEMK1, HERC1, HERC3, HERPUD1, HERPUD2, HES1, HES2, HES4,
HES7, HEXIM1, HEY1, HGH1, HGS, HHAT, HHEX, HIBADH, HIC1, HID1, HIF1A, HIF1AN, HIGD1A, HIGD2A, HIGD2B, HIKESHI, HILPDA, HINFP, HINT2, HIP1R, HIPK1, HIPK2, HIRA, HIVEP1, HJURP,
HJV, HK1, HK2, HLA-A, HLA-DMA, HLA-F, HLTF, HM13, HMCN1, HMG20A, HMGB1, HMGB2, HMGB3, HMGN1, HMGN4, HMGXB3, HMX3, HNRNPA0, HNRNPA1, HNRNPA2B1, HNRNPAB, HNRNPC, HNRNPDL, HNRNPF, HNRNPH2,
HNRNPH3, HNRNPK, HNRNPL, HNRNPLL, HNRNPM, HNRNPR, HNRNPUL1, HOMER3, HOMEZ, HOOK2, HOXA1, HOXA6, HOXB4, HOXB9, HOXC8, HOXD10, HP1BP3, HPD, HPS1, HRC, HRCT1, HRH1, HRH3, HRK, HROB,
HS2ST1, HS3ST1, HSBP1, HSD11B1L, HSD11B2, HSD17B11, HSD17B14, HSF4, HSP90AA1, HSP90AB1, HSPA13, HSPA1A, HSPA1B, HSPA2, HSPA4, HSPA5, HSPA8, HSPB1, HSPB6, HSPB8, HSPG2, HSPH1, HTD2, HTR6, HTRA1,
HTRA2, HUNK, HUS1, HYAL3, HYCC1, HYI, HYOU1, IAH1, IARS1, IBTK, ICAM1, ICAM3, ICAM5, ICE1, ID1, ID2, IDE, IDH1, IDH2, IDH3B, IDI1, IDUA, IER2, IER3, IER5,
IER5L, IFI16, IFI30, IFITM3, IFNGR1, IFRD1, IFRD2, IFT140, IFT20, IFT25, IFT38, IFT46, IFT52, IFT56, IFT74, IFT88, IGDCC3, IGDCC4, IGF1R, IGF2BP1, IGF2BP2, IGFBP1, IGFBP2, IGFBP3, IGFBP4,
IGFBP5, IGFBP7, IGFBPL1, IGFL4, IGHMBP2, IGSF3, IK, IKBIP, IKBKB, IKBKE, IL10RA, IL11, IL12B, IL15, IL15RA, IL17C, IL17RC, IL17RD, IL18, IL1RAP, IL23A, IL27RA, IL31RA, IL4R, IL5RA,
IL6R, IL7, ILF3, ILK, ILRUN, IMMP1L, IMMT, IMP3, IMPA1, IMPA2, IMPDH1, IMPDH2, INAVA, INF2, ING1, ING3, ING4, INHBA, INIP, INKA1, INKA2, INO80, INO80B, INO80B-WBP1, INO80C,
INPP4B, INPP5B, INPP5F, INPP5K, INPPL1, INSIG1, INSIG2, INSM1, INSM2, INSYN1, INSYN2A, INSYN2B, INTS1, INTS10, INTS12, INTS14, INTS2, INTS4, INTS5, INTS6, INTS6L, INTS8, INTU, IPO11, IPO4,
IPO5, IPO7, IPPK, IQCB1, IQCH, IQCN, IQGAP2, IRF1, IRF2BP2, IRF2BPL, IRF3, IRF5, IRF7, IRF9, IRS1, IRS2, IRX2, IRX2-DT, ISCA2, ISG15, ISG20, ISG20L2, ISL1, ISL2, ISOC2,
IST1, ISYNA1, ITCH, ITGA3, ITGA9, ITGAV, ITGB1, ITGB1BP1, ITGB2, ITGB3, ITGB4, ITGB5, ITGB8, ITIH4, ITK, ITPK1, ITPKB, ITPKC, ITPR1, ITPR3, ITPRIP, ITPRIPL2, ITSN1, ITSN2, IVNS1ABP,
IWS1, JADE1, JADE2, JAG1, JAG2, JARID2, JDP2, JKAMP, JMJD1C, JMJD4, JMJD6, JMJD7, JOSD2, JPH1, JPH3, JPT1, JRK, JUN, JUNB, JUND, JUP, KANK1, KANK2, KANSL3, KAT14,
KAT6B, KAT8, KATNAL1, KAZALD1, KBTBD3, KBTBD4, KCNA7, KCNAB2, KCNB1, KCNB2, KCNC3, KCNC4, KCND3, KCNF1, KCNG1, KCNH2, KCNH3, KCNIP2, KCNJ12, KCNK1, KCNK13, KCNK15, KCNK6, KCNK9, KCNMA1,
KCNMB4, KCNN1, KCNN2, KCNN4, KCNQ2, KCNQ3, KCNQ4, KCNT1, KCTD1, KCTD11, KCTD15, KCTD18, KCTD2, KCTD20, KCTD3, KCTD5, KDELR1, KDELR2, KDM1A, KDM2A, KDM2B, KDM3A, KDM3B, KDM4A, KDM4B,
KDM4D, KDM5B, KDM6A, KDM6B, KDSR, KEAP1, KHDC1, KHDC4, KHDRBS1, KHK, KHNYN, KIAA0319, KIAA0513, KIAA0586, KIAA0753, KIAA1191, KIAA1217, KIAA1328, KIAA1549L, KIAA1586, KIAA1958, KIF11, KIF13A, KIF16B, KIF18A,
KIF18B, KIF1B, KIF20B, KIF21B, KIF26A, KIF26B, KIF2A, KIF9, KIFC1, KIFC2, KIFC3, KIRREL2, KITLG, KLC1, KLC2, KLC4, KLF10, KLF11, KLF13, KLF2, KLF4, KLF6, KLF7, KLHDC1, KLHDC3,
KLHDC9, KLHL12, KLHL18, KLHL2, KLHL20, KLHL22, KLHL23, KLHL27, KLHL28, KLHL32, KLHL35, KLHL36, KLHL4, KLHL42, KLHL5, KLHL8, KLK10, KMT2A, KMT2B, KMT5A, KMT5B, KMT5C, KNL1, KNSTRN, KNTC1,
KPNA3, KPNA4, KPNA6, KPNA7, KPNB1, KPTN, KRABD3, KREMEN2, KRI1, KRIT1, KRT15, KRT16, KRT18, KRT19, KRT7, KRT8, KRT80, KRT86, KRTAP2-3, KRTAP2-4, KRTAP4-6, KRTCAP2, KSR1, KTI12, KXD1,
KYAT1, KYAT3, L1CAM, L3HYPDH, L3MBTL1, LAD1, LAMA2, LAMA3, LAMA5, LAMB1, LAMB2, LAMB3, LAMC1, LAMC2, LAMC3, LAMTOR2, LAMTOR5, LANCL2, LAPTM4B, LARP1, LARP1B, LARP4, LARP4B, LARP6, LARP7,
LAS1L, LASP1, LATS2, LAYN, LBH, LBHD1, LBR, LBX2, LCA5, LCLAT1, LCN12, LCN8, LCNL1, LCORL, LCP1, LDAF1, LDAH, LDB3, LDHA, LDLR, LDLRAD4, LEF1, LEMD1, LEMD2, LEMD3,
LENG8, LETM1, LFNG, LGALS3, LGALS3BP, LGALS8, LGI3, LGI4, LGMN, LGR4, LGR5, LHFPL5, LHFPL6, LHX2, LHX4, LIAS, LIAT1, LIFR, LIG1, LIG4, LIMA1, LIMD1, LIME1, LIMK1, LIN54,
LIN7A, LIN7B, LIN9, LINGO1, LINS1, LIPH, LIPT1, LITAF, LKAAEAR1, LLGL2, LMAN1L, LMBR1L, LMBRD1, LMCD1, LMF1, LMLN, LMNA, LMNB1, LMNB2, LMO1, LMO4, LMO7, LMTK3, LMX1B, LNP1,
LNX2, LOC100505841, LOC102723971, LOC402624, LOC441493, LOC645967, LONP1, LONRF2, LONRF3, LOX, LOXL1, LPAR2, LPCAT1, LPCAT4, LPIN3, LPP, LRATD2, LRBA, LRCH1, LRCH3, LRCH4, LRFN2, LRFN4, LRIG3, LRP1,
LRP10, LRP12, LRP2, LRP3, LRP4, LRP5, LRR1, LRRC1, LRRC14, LRRC20, LRRC23, LRRC24, LRRC26, LRRC37A3, LRRC4, LRRC41, LRRC42, LRRC45, LRRC46, LRRC58, LRRC59, LRRC63, LRRC71, LRRC75A, LRRC8A,
LRRC8B, LRRFIP1, LRRFIP2, LRRIQ1, LRRK1, LRRN2, LRTOMT, LSG1, LSM10, LSM11, LSM14B, LSM2, LSM4, LSP1, LTA4H, LTAP1, LTBP1, LTBP3, LTBP4, LTBR, LTF, LTN1, LUC7L2, LUC7L3, LXN,
LY6D, LY6G5C, LY6K, LYL1, LYPD6, LYPD6B, LYPLA2, LYRM1, LYSMD1, LYSMD2, LYST, LZIC, LZTFL1, LZTS2, LZTS3, MAB21L4, MACF1, MACO1, MACROD1, MACROD2, MACROH2A1, MACROH2A2, MAD1L1, MAD2L1, MAD2L1BP,
MAD2L2, MADCAM1, MADD, MAEA, MAF, MAF1, MAFA, MAFF, MAFG, MAFK, MAGEF1, MAGI1, MAK, MAL2, MALSU1, MAML2, MAMLD1, MAN1A2, MAN1B1, MAN1C1, MAN2A2, MAN2B1, MAN2C1, MANBAL, MANEAL,
MAP1B, MAP1LC3B, MAP1S, MAP2K1, MAP2K2, MAP2K3, MAP2K7, MAP3K12, MAP3K13, MAP3K14, MAP3K20, MAP3K3, MAP3K5, MAP3K7CL, MAP3K8, MAP4, MAP4K2, MAP4K3, MAP4K4, MAP4K5, MAP6D1, MAP7D1, MAP7D3, MAPK1, MAPK10,
MAPK12, MAPK13, MAPK14, MAPK8IP3, MAPK9, MAPKAPK3, MAPKAPK5, MAPKBP1, MARCHF10, MARCHF2, MARCHF3, MARCHF5, MARCHF9, MARK3, MARK4, MARVELD1, MASP2, MAST1, MAST2, MASTL, MAT2A, MATCAP1, MATCAP2, MATN1, MATN2,
MAU2, MAVS, MAX, MAZ, MB21D2, MBD2, MBD3, MBD3L1, MBD6, MBLAC1, MBOAT1, MBOAT2, MBOAT7, MBP, MBTD1, MBTPS1, MC1R, MCAM, MCC, MCCC1, MCCC2, MCF2L, MCF2L2, MCFD2, MCL1,
MCM10, MCM3AP, MCM4, MCM7, MCMBP, MCMDC2, MCRIP1, MCTP1, MCU, MCUB, MCUR1, MDC1, MDGA1, MDK, MDM2, MDM4, MDN1, ME3, MEA1, MEAK7, MECOM, MECR, MED12L, MED17, MED18,
MED19, MED20, MED22, MED23, MED24, MED28, MED30, MED7, MEF2A, MEF2B, MEF2C, MEF2D, MEGF6, MEGF8, MEGF9, MEIS1, MEIS3, MELTF, MEMO1, MEN1, MESP1, MESP2, METAP1, METAP2, METRN,
METTL1, METTL13, METTL14, METTL15, METTL16, METTL17, METTL18, METTL21A, METTL23, METTL25B, METTL26, METTL3, METTL4, METTL6, METTL9, MEX3A, MEX3B, MFAP2, MFAP3, MFAP4, MFF, MFN1, MFSD12, MFSD2A, MFSD8,
MGAT2, MGAT3, MGAT5, MGAT5B, MGLL, MGME1, MGRN1, MGST1, MGST3, MIA2, MIB1, MICAL2, MICAL3, MICALL1, MICALL2, MICB, MICOS13, MIDEAS, MIDN, MIEF2, MIER1, MIF, MIGA1, MIGA2, MILR1,
MIMS1, MINAR1, MINDY1, MINDY2, MINPP1, MIOS, MIPOL1, MIS18BP1, MISFA, MISO1, MISP3, MITF, MIX23, MKKS, MKLN1, MKRN1, MKRN2, MKS1, MLEC, MLF1, MLLT11, MLLT3, MLNR, MLPH, MLX,
MLXIP, MMAB, MMACHC, MMP11, MMP14, MMP16, MMP24OS, MMRN2, MMUT, MN1, MND1, MNS1, MNT, MNX1, MOB1A, MOB1B, MOB3A, MOB3C, MOB4, MOCS3, MOK, MORC3, MORF4L1, MORF4L2, MOV10L1,
MPC1, MPDU1, MPG, MPHOSPH10, MPHOSPH9, MPLKIP, MPND, MPP2, MPP3, MPRIP, MPV17, MPZL1, MRAS, MRC2, MRE11, MRGBP, MRI1, MRM1, MROH1, MROH8, MRPL1, MRPL11, MRPL12, MRPL13, MRPL16,
MRPL2, MRPL21, MRPL24, MRPL28, MRPL3, MRPL33, MRPL34, MRPL35, MRPL38, MRPL39, MRPL40, MRPL41, MRPL44, MRPL47, MRPL49, MRPL50, MRPL51, MRPL52, MRPL55, MRPL57, MRPL58, MRPL9, MRPS10, MRPS11, MRPS12
